RP11-368P15.3
Homo sapiens, miEAA, NPInter precursor

microRNAs (2):
- hsa-mir-194-2
- hsa-mir-32
